Folate-Sensitive Neural Tube Defects
Rattus norvegicus, Rat Genome Database disease ontology annotations

Identifier: DOID:9001989
Synonyms: folate-sensitive neural tube defect; NTDFS
Parent terms: is a anencephaly; is a neural tube defect
Evidence codes: ISO sequence orthology

Genes annotated directly (4):
- Mthfd1 (methylenetetrahydrofolate dehydrogenase, cyclohydrolase and formyltetrahydrofolate synthetase 1): ISO from CTD; ISO from OMIM; ISO from ClinVar PMID:25633902
- Mtr (5-methyltetrahydrofolate-homocysteine methyltransferase): ISO from CTD; ISO from ClinVar PMID:25741868 | susceptibility, ISO from OMIM
- Mthfr (methylenetetrahydrofolate reductase): ISO from CTD; ISO from OMIM; ISO from ClinVar PMID:10196703; 1 more
- Mtrr (5-methyltetrahydrofolate-homocysteine methyltransferase reductase): ISO from CTD; ISO from ClinVar PMID:15714522 | susceptibility, ISO from OMIM
